Organism: Bos taurus
Source: Gene Ontology annotations
Aspect: biological process
Evidence codes: IBA biological aspect of ancestor; IEA electronic annotation; ISS sequence or structural similarity

Genes annotated directly (5):
- PLA2G15 (phospholipase A2 group XV): involved in, ISS
- PLA2G3 (phospholipase A2 group III): involved in, IEA; ISS
- ABCA3 (ATP binding cassette subfamily A member 3): involved in, IEA
- PLA2G1B (phospholipase A2 group IB): involved in, ISS; IBA; IEA
- PLA2G2E (phospholipase A2 group IIE): involved in, IBA; IEA

Genes annotated directly: involved in, IBA (5):
- PLA2G2D3 (calcium-dependent phospholipase A2 PLA2G2D3)
- OC90 (otoconin 90)
- LOC507201 (phospholipase A2, group IIA (platelets, synovial fluid))
- PLA2G5 (phospholipase A2 group V)
- LOC615045 (phospholipase A2, membrane associated)

Further genes annotated to more specific terms (8):
- GPAM (glycerol-3-phosphate acyltransferase, mitochondrial)
- HADHA (hydroxyacyl-CoA dehydrogenase trifunctional multienzyme complex subunit alpha)
- PGS1 (phosphatidylglycerophosphate synthase 1)
- PLA2G2F (phospholipase A2 group IIF)
- PLA2G4A (phospholipase A2 group IVA)
- PLA2G6 (phospholipase A2 group VI)
- PNPLA8 (patatin like phospholipase domain containing 8)
- TAMM41 (TAM41 mitochondrial translocator assembly and maintenance homolog)

GO term: phosphatidylglycerol metabolic process
The chemical reactions and pathways involving phosphatidylglycerols, any of a class of phospholipids in which the phosphatidyl group is esterified to the hydroxyl group of glycerol. They are important constituents of cell membranes.
Identifier: GO:0046471
Synonyms: phosphatidylglycerol metabolism
Parent terms: is a glycerophospholipid metabolic process
Child terms with annotated genes: phosphatidylglycerol biosynthetic process (3); cardiolipin metabolic process (5); phosphatidylglycerol catabolic process (1); phosphatidylglycerol acyl-chain remodeling (1)
